folic acid catabolic process
Aspergillus nidulans FGSC A4, Gene Ontology annotations

The chemical reactions and pathways resulting in the breakdown of folic acid, pteroylglutamic acid.

Identifier: GO:0046657
Synonyms: folate catabolic process; folate catabolism; folic acid breakdown; folic acid catabolism; folic acid degradation; vitamin B9 catabolic process
Parent terms: is a folic acid-containing compound catabolic process; is a water-soluble vitamin catabolic process; is a dicarboxylic acid catabolic process; is a folic acid metabolic process
Aspect: biological process
Evidence codes: IBA biological aspect of ancestor

Shown not to apply (2):
- ANIA_06462 (M20 family metallopeptidase): involved in, IBA
- ANIA_06640 (M20 family metallopeptidase): involved in, IBA
